Gene list: PMC4914307-oncotarget-07-12598-s005.xls-Hubs In Stage Ⅲ-related LCeNET-TP73-AS1 TP73
Species: Homo sapiens
Database: Enrichr library Rummagene transcription factors
Study: PMC4914307
Set type: gene sets mined from supplementary tables of open-access papers
Resource: https://rummagene.com/

Genes (46):
HNRNPU STX16 RBM33 BTAF1 CHD4 INO80D RBM39 ASXL2 DMTF1 APBB2 AKAP11 POGZ RPS2 TUT1 SMARCAD1 TUBB MDM4 PNN GATAD2B ANKHD1 ATXN7 HNRNPH1 PNISR HCFC1 RPLP0P6
BTBD3 TIA1 ZFC3H1 SRSF11 BTRC CCNJ ANKRD11 DNAJC27 SFI1 POLE ARID1A PRRC2A CHUK MCM3AP VEGFA ANKHD1-EIF4EBP3 PFAS RPLP0 SRRT PRR14L DOCK5
